Organism: Xenopus laevis
Source: Xenbase phenotype annotations

Genes whose perturbation gives this phenotype (2):
- sfrp5.L (secreted frizzled-related protein 5 L homeolog): morpholino injection PMID:18981481
- sfrp5.S (secreted frizzled-related protein 5 S homeolog): morpholino injection PMID:18981481

Phenotype: decreased size of the liver
An abnormal reduction in the size of the liver.
Identifier: XPO:0128672
Synonyms: abnormally small liver
